Organism: Rattus norvegicus
Source: miRDB v6.0
Method: targets predicted by MirTarget, scored from 50 to 100; a score above 80 is most likely real

Predicted targets, score 80 to 90 (24):
- Adgrl2 (adhesion G protein-coupled receptor L2)
- Ak1 (adenylate kinase 1)
- Akr1c12l1 (aldo-keto reductase family 1, member C12-like 1)
- Alg9 (ALG9, alpha-1,2-mannosyltransferase)
- Ark2c (arkadia (RNF111) C-terminal like ring finger ubiquitin ligase 2C)
- Drc5 (dynein regulatory complex subunit 5)
- Dtx3l (deltex E3 ubiquitin ligase 3L)
- Fcmr (Fc mu receptor)
- Hnf1b (HNF1 homeobox B)
- Igf1r (insulin-like growth factor 1 receptor)
- Lancl2 (LanC like glutathione S-transferase 2)
- Nptxr (neuronal pentraxin receptor)
- Ola1 (Obg-like ATPase 1)
- Panx2 (pannexin 2)
- Ppard (peroxisome proliferator-activated receptor delta)
- Prickle2 (prickle planar cell polarity protein 2)
- Rad21 (RAD21 cohesin complex component)
- Rpl27a (ribosomal protein L27A)
- Rtcb (RNA 2',3'-cyclic phosphate and 5'-OH ligase)
- Sbf2 (SET binding factor 2)
- Scnn1g (sodium channel epithelial 1 subunit gamma)
- Serinc5 (serine incorporator 5)
- Slco1a5 (solute carrier organic anion transporter family, member 1A5)
- Zhx3 (zinc fingers and homeoboxes 3)

Predicted targets, score 90 to 100 (3):
Srsf2, Akr1c12, Gpm6a

microRNA: rno-miR-344g
